CNS Inflammation MP:0006082
Mus musculus, Enrichr library MGI Mammalian Phenotype Level 4 2024

Set type: genes associated with a phenotype
Resource: http://www.informatics.jax.org/

Genes (19):
Rnf128, Psap, Aire, Prf1, Fasl, Sumf1, Ifnb1, Mavs, Il4, Ptprc, Tbx21, Tnfaip3, Hivep2, Hexb, Mfsd8, Cxcl10, Als2, Galc, Fas
